response to mitotic DNA integrity checkpoint signaling
Candida dubliniensis CD36, Gene Ontology annotations

A process that occurs in response to signals generated as a result of mitotic DNA integrity checkpoint signaling.

Identifier: GO:1990820
Synonyms: response to signal involved in mitotic DNA integrity checkpoint
Parent terms: is a response to DNA integrity checkpoint signaling; is a response to mitotic cell cycle checkpoint signaling
Aspect: biological process
Evidence codes: IEA electronic annotation

Genes annotated directly (1):
- CDC28 (cyclin-dependent serine/threonine-protein kinase): acts upstream of or within, IEA
